Breast - Mammary Tissue Female 20-29
Homo sapiens, Enrichr library GTEx Tissues V8 2023

Set type: genes expressed above or below average in a tissue or tissue sample
Resource: https://gtexportal.org/home/

Up-regulated or higher (90):
- AACS (acetoacetyl-CoA synthetase)
- ABCC11 (ATP binding cassette subfamily C member 11)
- ACLY (ATP citrate lyase)
- ADGRD2 (adhesion G protein-coupled receptor D2)
- ALDH1A3 (aldehyde dehydrogenase 1 family member A3)
- ALX4 (ALX homeobox 4)
- ANKRD30A (ankyrin repeat domain 30A)
- ANO1 (anoctamin 1)
- APOL4 (apolipoprotein L4)
- ARHGAP8 (Rho GTPase activating protein 8)
- ARHGEF38 (Rho guanine nucleotide exchange factor 38)
- ATP13A5 (ATPase 13A5)
- AUTS2 (activator of transcription and developmental regulator AUTS2)
- BTN1A1 (butyrophilin subfamily 1 member A1)
- C6orf15 (chromosome 6 open reading frame 15)
- CAPN6 (calpain 6)
- CCL28 (C-C motif chemokine ligand 28)
- CITED4 (Cbp/p300 interacting transactivator with ED-rich tail 4)
- CLDN8 (claudin 8)
- CMTM7 (CKLF like MARVEL transmembrane domain containing 7)
- CMTM8 (CKLF like MARVEL transmembrane domain containing 8)
- CPSF4L (cleavage and polyadenylation specific factor 4 like)
- CRACR2B (calcium release activated channel regulator 2B)
- CSN1S1 (casein alpha s1)
- CSN2 (casein beta)
- CSN3 (casein kappa)
- CX3CL1 (C-X3-C motif chemokine ligand 1)
- CYP4Z1 (cytochrome P450 family 4 subfamily Z member 1)
- DUSP23 (dual specificity phosphatase 23)
- DUSP4 (dual specificity phosphatase 4)
- ELF5 (E74 like ETS transcription factor 5)
- ETV3L (ETS variant transcription factor 3 like)
- FASN (fatty acid synthase)
- GABRP (gamma-aminobutyric acid type A receptor subunit pi)
- GSC (goosecoid homeobox)
- HCAR1 (hydroxycarboxylic acid receptor 1)
- HSD17B2 (hydroxysteroid 17-beta dehydrogenase 2)
- IL17RD (interleukin 17 receptor D)
- IL22RA2 (interleukin 22 receptor subunit alpha 2)
- IRX1 (iroquois homeobox 1)
- IRX2 (iroquois homeobox 2)
- IRX5 (iroquois homeobox 5)
- KCNN4 (potassium calcium-activated channel subfamily N member 4)
- KCTD14 (potassium channel tetramerization domain containing 14)
- KIT (KIT proto-oncogene, receptor tyrosine kinase)
- KRT19 (keratin 19)
- KRT7 (keratin 7)
- LALBA (lactalbumin alpha)
- LAMC2 (laminin subunit gamma 2)
- LHFPL2 (LHFPL tetraspan subfamily member 2)
- LMX1B (LIM homeobox transcription factor 1 beta)
- LOXL4 (lysyl oxidase like 4)
- LTF (lactotransferrin)
- MMP7 (matrix metallopeptidase 7)
- MNMIP1 (manchette microtubule inner protein 1)
- MTHFD2L (methylenetetrahydrofolate dehydrogenase (NADP+ dependent) 2 like)
- MUCL1 (mucin like 1)
- NEURL3 (neuralized E3 ubiquitin protein ligase 3)
- NFATC2 (nuclear factor of activated T cells 2)
- NFIB (nuclear factor I B)
- NPFFR2 (neuropeptide FF receptor 2)
- NPSR1 (neuropeptide S receptor 1)
- NTF4 (neurotrophin 4)
- NTN4 (netrin 4)
- OBP2B (odorant binding protein 2B)
- OVCH2 (ovochymase 2)
- OXTR (oxytocin receptor)
- PLEKHS1 (pleckstrin homology domain containing S1)
- PLPP2 (phospholipid phosphatase 2)
- POU5F1B (POU class 5 homeobox 1B)
- PROM1 (prominin 1)
- PYROXD2 (pyridine nucleotide-disulphide oxidoreductase domain 2)
- RUNX1 (RUNX family transcription factor 1)
- SERINC2 (serine incorporator 2)
- SFRP1 (secreted frizzled related protein 1)
- SLC26A5 (solute carrier family 26 member 5)
- SLC28A3 (solute carrier family 28 member 3)
- SLC5A6 (solute carrier family 5 member 6)
- SPTSSA (serine palmitoyltransferase small subunit A)
- STAC2 (SH3 and cysteine rich domain 2)
- STAT5A (signal transducer and activator of transcription 5A)
- TFAP2B (transcription factor AP-2 beta)
- TFAP2C (transcription factor AP-2 gamma)
- TIGD2 (tigger transposable element derived 2)
- TMPRSS3 (transmembrane serine protease 3)
- TRPS1 (transcriptional repressor GATA binding 1)
- VGLL1 (vestigial like family member 1)
- VTCN1 (V-set domain containing T cell activation inhibitor 1)
- XDH (xanthine dehydrogenase)
- ZNF552 (zinc finger protein 552)
